regulation of pentose-phosphate shunt
Homo sapiens, miEAA, miRPathDB GO Biological process mature

microRNAs (1):
hsa-miR-193b-3p
